Organism: Homo sapiens
Source: DisGeNET, all sources
Class: Finding

Score 0.1 to 0.3 (7):
SERPINC1, CTNNB1, JAK2, MET, MPL, TET2, PIGM

Disease: Portal Vein Thrombosis, CTCAE
UMLS: C4552670
